RP11-707A18.1
Homo sapiens, miEAA, NPInter mature

microRNAs (2):
- hsa-miR-22-3p
- hsa-miR-299-3p
